# GOBP_NEGATIVE_REGULATION_OF_RNA_CATABOLIC_PROCESS

Organism: Homo sapiens
Source: MSigDB 2026.2.Hs, GO biological process

negative regulation of RNA catabolic process

Members (108):
A1CF ADARB2 ANGEL2 APOBEC1 ARID5A AXIN2 BCLAF1 BOLL CIRBP CRYZ CSDE1 DAZ1 DAZ2 DAZ3 DAZ4 DAZL DHX34 DHX36 DHX9 DKC1 DND1 E2F1 EIF4ENIF1 ELAVL1 ELAVL4
FAM76B FBLL1 FUS FXR1 GDNF HNRNPA0 HNRNPAB HNRNPC HNRNPD HNRNPU IGF2BP1 IGF2BP2 IGF2BP3 IKBKE IREB2 L1TD1 LARP1 LARP1B LARP4B LRPPRC MAPK14 MAPKAPK2 MEIOC METTL1 METTL14
METTL16 METTL3 METTL4 MYD88 NAF1 NBAS NICOL1 NOCT NRDE2 NSUN2 PABPC1 PAIP1 PARN PHAX PKP1 PKP3 PNN PRRC2A PRRC2B QKI RBM24 RBM38 RBM46 RBM47 RNH1
SLC11A1 SLIRP SNIP1 SNW1 SRSF1 SYNCRIP TAF15 TARDBP TENT2 TENT4A TENT4B TENT5A TENT5B TENT5C TENT5D THORLNC THRAP3 TIRAP TOB1 TRAF2 TRAF3IP2 TRAF5 TRDMT1 UPF1 UPF2
UPF3A VIP YBX1 YBX3 ZAR1 ZC3H14 ZCCHC17 ZFP36

Exact source: GO:1902369
